Relations of Homo sapiens RAI14 in MSigDB transcription factor motif sets, through Pathway Commons

RAI14 has its expression controlled by MAX; MYC; NF1.